Mef2c (myocyte enhancer factor 2C)
Mus musculus, RegNetwork

Targets (16):
- Acly (ATP citrate lyase)
- Carm1 (coactivator-associated arginine methyltransferase 1)
- Hdac4 (histone deacetylase 4)
- Hdac5 (histone deacetylase 5)
- Hdac7 (histone deacetylase 7)
- Ifrd1 (interferon-related developmental regulator 1)
- Mapk11 (mitogen-activated protein kinase 11)
- Mapk12 (mitogen-activated protein kinase 12)
- Mapk13 (mitogen-activated protein kinase 13)
- Mapk14 (mitogen-activated protein kinase 14)
- Ncoa2 (nuclear receptor coactivator 2)
- Ncoa3 (nuclear receptor coactivator 3)
- Nkx2-5 (NK2 homeobox 5)
- Phb2 (prohibitin 2)
- Trip6 (thyroid hormone receptor interactor 6)
- Ufc1 (ubiquitin-fold modifier conjugating enzyme 1)
